Organism: Danio rerio
Source: Alliance of Genome Resources disease annotations
Evidence codes: IEA electronic annotation

Associated genes (2):
- mag (myelin associated glycoprotein): marker via orthology, IEA based on Mag (Rno)
- uck1 (uridine-cytidine kinase 1): marker via orthology, IEA based on Uck1 (Rno)

Further genes annotated to more specific terms (2):
- ttr (transthyretin (prealbumin, amyloidosis type I))
- comp (cartilage oligomeric matrix protein)

Disease: nerve compression syndrome
Mechanical compression of nerves or nerve roots from internal or external causes. These may result in a conduction block to nerve impulses (due to MYELIN SHEATH dysfunction) or axonal loss. The nerve and nerve sheath injuries may be caused by ISCHEMIA; INFLAMMATION; or a direct mechanical effect.
Identifier: DOID:573
Synonyms: entrapment neuropathies; entrapment neuropathy; external nerve compression syndromes; internal nerve compression syndromes; nerve compression syndromes; nerve entrapment
Parent terms: is a syndrome; is a peripheral nervous system disease
Child terms with annotated genes: carpal tunnel syndrome (2)
